GCNT1 (Homo sapiens): relations recorded in curated interaction databases

GCNT1 interacts with BAGE2 (BioGRID) [PMID 33961781]; C1orf54 (BioGRID) [PMID 33961781]; CCDC80 (IntAct) [PMID 23027862]; CCT7 (IntAct) [PMID 23027862]; CLEC12B (BioGRID) [PMID 33961781]; CLGN (BioGRID) [PMID 33961781]; CLTC (IntAct) [PMID 23027862]; CTBP2 (BioGRID) [PMID 30585266]; GALNT10 (BioGRID) [PMID 33961781]; GOLPH3 (IntAct/BioGRID) [PMID 23027862, 34473204]; GOLPH3L (BioGRID) [PMID 34473204]; GPIHBP1 (BioGRID) [PMID 33961781]; HFE (BioGRID) [PMID 33961781]; HPN (BioGRID) [PMID 33961781]; HSPA14 (IntAct) [PMID 23027862]; HSPA5 (BioGRID) [PMID 33961781]; ISLR (IntAct/BioGRID) [PMID 26186194, 28514442, 33961781]; KLRC1 (BioGRID) [PMID 33961781]; LAP3 (IntAct) [PMID 23027862]; LRP1 (IntAct/BioGRID) [PMID 28514442, 33961781]; LY6H (BioGRID) [PMID 33961781]; OSBPL1A (IntAct) [PMID 23027862]; PARVA (IntAct) [PMID 23027862]; PDGFRA (BioGRID) [PMID 33961781]; PRKCB (HPRD) [PMID 12765965].
GCNT1 interacts with PSCA (BioGRID) [PMID 33961781]; PTCH1 (IntAct/BioGRID) [PMID 26186194, 28514442, 33961781]; RIGI (BioGRID) [PMID 32513696]; RLN1 (BioGRID) [PMID 33961781]; RPS27A (BioGRID) [PMID 28514442, 33961781]; RSU1 (IntAct) [PMID 23027862]; SCGB2A1 (BioGRID) [PMID 33961781]; SCGB2A2 (IntAct/BioGRID) [PMID 28514442, 33961781]; SEC24D (IntAct) [PMID 23027862]; SLC25A46 (IntAct/BioGRID) [PMID 28514442]; ST14 (BioGRID) [PMID 33961781]; STMN2 (IntAct) [PMID 23027862]; TGOLN2 (BioGRID) [PMID 35696571]; TMEM106A (BioGRID) [PMID 33961781]; TMPRSS13 (BioGRID) [PMID 33961781]; TOR1AIP2 (BioGRID) [PMID 33961781]; TTC19 (IntAct/BioGRID) [PMID 28514442, 33961781]; UBA52 (IntAct/BioGRID) [PMID 28514442, 33961781]; UBB (BioGRID) [PMID 28514442, 33961781]; UBC (BioGRID) [PMID 28514442, 33961781]; VPS36 (IntAct) [PMID 23027862].